# pre-miRNA export from nucleus

Organism: Gallus gallus
Source: Gene Ontology annotations
Aspect: biological process
Evidence codes: IEA electronic annotation

Transport of pre-microRNAs (pre-miRNAs) from the nucleus to the cytoplasm. Pre-miRNAs are a ~60-70 nucleotide stem loop intermediate in miRNA production, produced by the nuclear cleavage of a primary miRNA (pri-mRNA) transcript. Pre-miRNAs are transported from the nucleus to the cytoplasm where further cleavage occurs to produce a mature miRNA product.

Genes annotated directly (1):
- XPO5 (exportin 5): involved in, IEA

Identifier: GO:0035281
Synonyms: pre-microRNA export from cell nucleus; pre-microRNA export out of nucleus; pre-microRNA transport from nucleus to cytoplasm; pre-microRNA-nucleus export
Parent terms: is a RNA export from nucleus; part of miRNA-mediated post-transcriptional gene silencing
